Gene list: GRK1
Organism: Homo sapiens
Source: Harmonizome dataset KEA Substrates of Kinases
Set type: kinase
Association: substrate-kinase associations from low-throughput or high-throughput phosphoproteomics data
Measurement: association by data aggregation
G protein-coupled receptor kinase 1. This gene encodes a member of the guanine nucleotide-binding protein (G protein)-coupled receptor kinase subfamily of the Ser/Thr protein kinase family. The protein phosphorylates rhodopsin and initiates its deactivation. Defects in GRK1 are known to cause Oguchi disease 2 (also known as stationary night blindness Oguchi type-2). [provided by RefSeq, Jul 2008] (NCBI Entrez Gene Database, 6011)
Link: http://www.ncbi.nlm.nih.gov/gene/6011

Genes (6):
BDKRB2, CLDN5, CNR2, GRK1, OCLN, RHO
